naphtho(1,2-b)furan-4,5-dione
Homo sapiens, Harmonizome dataset CTD Gene-Chemical Interactions

Link: http://ctdbase.org/detail.go?type=chem&acc=C073873
Set type: chemical
Association: gene-chemical associations by manual literature curation
Measurement: association by literature curation

Genes (13):
- BCL2L1 (BCL2 like 1)
- CASP9 (caspase 9)
- CASP3 (caspase 3)
- BAD (BCL2 associated agonist of cell death)
- CDK2 (cyclin dependent kinase 2)
- JAK2 (Janus kinase 2)
- BAX (BCL2 associated X, apoptosis regulator)
- BCL2 (BCL2 apoptosis regulator)
- BIRC5 (baculoviral IAP repeat containing 5)
- AKT1 (AKT serine/threonine kinase 1)
- SRC (SRC proto-oncogene, non-receptor tyrosine kinase)
- MCL1 (MCL1 apoptosis regulator, BCL2 family member)
- STAT3 (signal transducer and activator of transcription 3)
